Organism: Aspergillus nidulans FGSC A4
Source: Gene Ontology annotations
Aspect: molecular function
Evidence codes: IEA electronic annotation

Genes annotated directly (1):
- ANIA_02264 (uncharacterized protein): enables, IEA

GO term: long-chain fatty acyl-CoA dehydrogenase activity
Catalysis of the reaction: a long-chain 2,3-saturated fatty acyl-CoA + H+ + oxidized [electron-transfer flavoprotein] = a long-chain (2E)-enoyl-CoA + reduced [electron-transfer flavoprotein]. A long-chain fatty acid has an aliphatic tail containing 13 to 22 carbons.
Identifier: GO:0004466
Synonyms: long-chain-acyl-CoA dehydrogenase activity
Parent terms: is a acyl-CoA dehydrogenase activity
